PRMT3
Homo sapiens, miEAA, NPInter mature

microRNAs (2):
hsa-miR-106b-3p, hsa-miR-361-3p
